autoimmune thyroiditis
Xenopus laevis, Alliance of Genome Resources disease annotations

An autoimmune disease of endocrine system that involves inflammation located in thyroid gland caused by the immune system reacting against its own tissues.

Identifier: DOID:7188
Synonyms: lymphocytic thyroiditis; lymphomatous thyroiditis
Parent terms: is a autoimmune disease of endocrine system; is a thyroiditis
Evidence codes: IEA electronic annotation

Associated genes (28):
- bank1.L (B cell scaffold protein with ankyrin repeats 1 L homeolog): implicated via orthology, IEA based on BANK1 (Hsa)
- cat.2.L (catalase, gene 2 L homeolog): marker via orthology, IEA based on CAT (Hsa)
- cat.2.S (catalase, gene 2 S homeolog): marker via orthology, IEA based on CAT (Hsa)
- cat.3.L (catalase, gene 3 L homeolog): marker via orthology, IEA based on CAT (Hsa)
- cat.3.S (catalase, gene 3 S homeolog): marker via orthology, IEA based on CAT (Hsa)
- cat.L (catalase, gene 1 L homeolog): marker via orthology, IEA based on CAT (Hsa)
- cd40.L (CD40 molecule, TNF receptor superfamily member 5 L homeolog): marker via orthology, IEA based on CD40 (Hsa)
- cd40.S (CD40 molecule, TNF receptor superfamily member 5 S homeolog): marker via orthology, IEA based on CD40 (Hsa)
- cd40lg.L (CD40 ligand (TNF superfamily, member 5, hyper-IgM syndrome) L homeolog): marker via orthology, IEA based on CD40LG (Hsa)
- cd40lg.S (CD40 ligand (TNF superfamily, member 5, hyper-IgM syndrome) S homeolog): marker via orthology, IEA based on CD40LG (Hsa)
- ctla4.L (cytotoxic T-lymphocyte associated protein 4 L homeolog): implicated via orthology, IEA based on CTLA4 (Hsa)
- ctla4.S (cytotoxic T-lymphocyte associated protein 4 S homeolog): implicated via orthology, IEA based on CTLA4 (Hsa)
- esr2.L (estrogen receptor 2 L homeolog): implicated via orthology, IEA based on ESR2 (Hsa)
- fas.S (Fas cell surface death receptor S homeolog): marker via orthology, IEA based on FAS (Hsa)
- hspd1.L (heat shock protein family D (Hsp60) member 1 L homeolog): marker via orthology, IEA based on HSPD1 (Hsa)
- hspd1.S (heat shock protein family D (Hsp60) member 1 S homeolog): marker via orthology, IEA based on HSPD1 (Hsa)
- ifng.L (interferon gamma L homeolog): implicated via orthology, IEA based on IFNG (Hsa)
- ifng.S (interferon gamma S homeolog): implicated via orthology, IEA based on IFNG (Hsa)
- il6.L (interleukin 6 L homeolog): implicated via orthology, IEA based on IL6 (Hsa)
- il6.S (interleukin 6 S homeolog): implicated via orthology, IEA based on IL6 (Hsa)
- lrp2.L (LDL receptor related protein 2 L homeolog): implicated via orthology, IEA based on LRP2 (Hsa)
- mbl2.L (mannose binding lectin 2 L homeolog): implicated via orthology, IEA based on MBL2 (Hsa)
- ptpn22.L (protein tyrosine phosphatase non-receptor type 22 L homeolog): implicated via orthology, IEA based on PTPN22 (Hsa)
- tg.L (thyroglobulin L homeolog): implicated via orthology, IEA based on TG (Hsa)
- tlr3.L (toll like receptor 3 L homeolog): marker via orthology, IEA based on TLR3 (Hsa)
- tshr.L (thyroid stimulating hormone receptor L homeolog): implicated via orthology, IEA based on TSHR (Hsa)
- tshr.S (thyroid stimulating hormone receptor S homeolog): implicated via orthology, IEA based on TSHR (Hsa)
- zfat.L (zinc finger and AT-hook domain containing L homeolog): implicated via orthology, IEA based on ZFAT (Hsa)
